Organism: Macaca mulatta
Source: Gene Ontology annotations
Aspect: molecular function
Evidence codes: IBA biological aspect of ancestor; IEA electronic annotation

Genes annotated directly (2):
- GSPT1 (G1 to S phase transition 1): enables, IBA; IEA
- A0A5K1VB26: enables, IBA; IEA

Genes annotated directly: enables, IEA (5):
MTRFR, MTRF1, LOC706710, MTRF1L, ETF1

GO term: translation release factor activity
Involved in catalyzing the release of a nascent polypeptide chain from a ribosome.
Identifier: GO:0003747
Parent terms: is a translation termination factor activity
Child terms with annotated genes: translation release factor activity, codon specific (3); translation release factor activity, codon nonspecific (1)
